# nuclear migration along microfilament

Organism: Mus musculus
Source: Gene Ontology annotations
Aspect: biological process
Evidence codes: IMP mutant phenotype

The directed movement of the nucleus along microfilaments within the cell, mediated by motor proteins.

Genes annotated directly (2):
- Syne2 (spectrin repeat containing, nuclear envelope 2): involved in, IMP PMID:20724637
- Sun2 (Sad1 and UNC84 domain containing 2): involved in, IMP PMID:20724637

Identifier: GO:0031022
Synonyms: nuclear migration, microfilament-mediated
Parent terms: is a nuclear migration; is a actin filament-based movement; is a actin filament-based transport
